Sclerosis
Homo sapiens, miEAA, miRWalk Diseases mature

microRNAs (3):
- hsa-miR-27b-3p
- hsa-miR-29a-3p
- hsa-miR-29b-3p
